GO term: L-hydroxyproline transmembrane transporter activity
Species: Canis lupus familiaris
Database: Gene Ontology annotations
Description: Enables the transfer of L-hydroxyproline from one side of a membrane to the other.
Identifier: GO:0034590
Parent terms: is a L-amino acid transmembrane transporter activity; is a modified amino acid transmembrane transporter activity
Aspect: molecular function
Evidence codes: IEA electronic annotation

Genes annotated directly (1):
- SLC1A4 (solute carrier family 1 member 4): enables, IEA
